Organism: Homo sapiens
Source: ChEA3 tissue library, innate immunity
Content: genes co-expressed with the factor in samples of this tissue

Co-expressed genes (300):
PCYOX1, CTDSPL2, C2orf69, ATG4C, SLC39A9, CNNM3, NPAT, PIK3R1, IVNS1ABP, COMMD2, LIN54, CLYBL, GOPC, XXBAC-BPG181M17.5, USP38, VAMP3, ING2, MMGT1, GTF2H1, RNASEL, AC104532.2, SHLD3, RNF139, FKBP7, GNA13,
ZNF708, TSLIG2, ERG28, PNPLA3, KIAA0513, ZNF43, ISCU, RP11-1021N1.1, TATDN1, ACBD3, SRD5A3, HCG4P5, TSPAN12, HSPA14, RP11-613M10.9, EPM2A, GINM1, SNHG33, MOK, SUGT1P3, ZDHHC21, PMS2P4, HMGN2P4, INHCAP, STX16,
SIGLEC17P, CTD-3092A11.1, UBA3, C11orf58, CTSO, CHMP2B, ZNF713, FDX1, RAB14, TRPM7, CWC15, CDIP1, PCBD1, OPA1, LRPAP1, ZBTB49, WDFY1, EGLN1P1, SETD9, KLF11, ALDH4A1, THAP7, BSG, TNNI2, MCAM,
TMA16, LRRC47, EMC7, MBIP, GALNT11, FOXN2, ZHX1-C8orf76, IDNK, MED31, MAP10, HEATR3, KDSR, CCDC7, ANKRD39, RRAS, PIP5KL1, NUDT8, ANGEL1, RAB11A, UQCR10, URI1, BOLA2B, ZDHHC20, TMED4, SLC35D1,
MRS2, MED29, ERCC3, ANKRA2, NTNG1, PMS1, QPCT, TMBIM6, ACSS1, AC018755.18, INTS15, SNAPC5, SDR39U1, SUMF2, SYF2, UBXN8, RCE1, RNF121, CD302, SMIM7, ANOS2P, AC027612.6, HTR7P1, PPP2R1B, SETD7,
STBD1, SPATA20, TCEA1, ABCC6P1, FAM174C, DORIP1, GLB1, CTSV, RETSAT, PLEKHA3, SMUG1, PDCD2L, DEMA1, ZNF737, TET2, NCBP2AS2, ALG1, ZMYND10, MRGPRF, ZNF420, NOAZFP, PTBP3, TRAK2, R3HCC1L, MS4A4A,
CAMKK1, WDR44, DUSP28, TCEAL1, CLOCK, CAAP1, VPS33B, HIBCH, CYP2R1, SIGLEC11, EIF1AY, EMC1, PIP4P2, CSTF1, ABHD14A-ACY1, MAN2B2, MIPEPP3, TMEM59, UBE2L5, AGRP, SH3RF2, ADK, ZNF10, ARCN1, ARV1,
PDHB, AC069368.3, RIOK3, CYB5R1, CLCN6, PFDN2, SLC66A3, AMDHD1, CREG1, COG3, CCDC25, HGSNAT, LCORL, DEPDC7, DPCD, MESD, PRSS21, RP11-554D14.2, ZNF821, CYB5R4, DZANK1, NAXE, AIG1, PIGF, SCIMP,
AC000367.1, L3MBTL1, IER3IP1, NAPEPLD, RPP14, TMEM35B, CD300LF, SCAMP3, FAF2, CEP43, MPC1, PLIN4, GOLGA8DP, STRA13, CCDC34, CRIPT, DPH3, ST6GALNAC2, RELCH, ATG12, KIF5B, GPR143, RBM12B, PIK3R4, ABHD13,
SPIN2B, RSPH3, WRNIP1, GSTT1, LAIR1, RP11-605F14.2, CRLF3, HDAC5, EFL1, GSR, RP11-43F13.1, UTY, RMDN2, SNURF, GOLGA8EP, RNF130, GLG1, TMEM42, IGFBP6, SERGEF, TMSB4XP4, LACTB2, YPEL3, GGH, ZNF254,
DNASE2B, MTCO1P15, C9orf85, STAM2, NPHP3-ACAD11, GDAP2, EDEM2, LRRC37A5P, GLB1L, RP11-20I23.3, C15orf61, EPDR1, ELF2, GLCE, UNC50, PANK2, AMFR, FKBP1C, BNIP3L, ALDH1B1, CERT1, ECHS1, AP1S1, TMEM14B, WWP1,
ZNF35, TBCE, SCAP, UMAD1, FADS1, FDX2, TENT4B, CALM3, DLG1, UBR3, KLHL24, SIGLEC7, FA2H, PSMG2, CYTH3, SIRT1, ATL3, FBXO34, RRM2B, BBS9, TACC1, LEMD3, CPEB4, TMEM143, VPS8

Transcription factor: NR1D2 (nuclear receptor subfamily 1 group D member 2)
